Relations of Homo sapiens PHYKPL in MSigDB transcription factor motif sets, through Pathway Commons

PHYKPL has its expression controlled by CEBPG; NR3C1; SP1.